Organism: Homo sapiens
Source: Enrichr library Jensen DISEASES Curated 2025
Set type: genes associated with a disease
Resource: http://diseases.jensenlab.org/

Genes (128):
UNC45B, SLC25A4, LIMS2, DGUOK, JAG2, TRIM32, DNA2, KY, DPM3, POMT2, CFL2, BIN1, POLG2, LARGE1, DMPK, RYR1, HMGCR, COL12A1, MYBPC1, GIPC1, SYNE1, SGCA, SVIL, MYOT, KBTBD13,
POGLUT1, SCN5A, DES, COL6A3, DNM2, ATP2A1, LMNA, TCAP, MYH3, EMD, OPA1, CNBP, RRM1, PYROXD1, HNRNPDL, ACTA1, MGME1, MCCC1, FBN2, FLNC, KLHL41, B4GAT1, NEB, TPM2, PLEC,
TOP3A, B3GALNT2, MTM1, CACNA1S, TRIP4, TNNI2, TPM3, MSTN, DUX4, GMPPB, SMCHD1, BAG3, CLCN1, POMT1, TTN, FKTN, ITGA7, COL6A1, SYNE2, KLHL40, DAG1, MYPN, GOSR2, LAMA2, DNAJB6,
HCN4, RXYLT1, TYMP, POPDC3, MYL2, TNNT1, DYSF, DPM2, LDB3, SGCB, MYH7, GGPS1, MYH6, CRPPA, TNPO3, BET1, SNUPN, TWNK, LMOD3, CAPN3, MCCC2, TOR1AIP1, SELENON, RNASEH1, STAC3,
SPEG, POMK, ANO5, SGCD, RRM2B, PABPN1, SPG7, INPP5K, ZFPM2, TRAPPC11, DPM1, GNE, TK2, FKRP, TMEM43, POMGNT1, AFG3L2, CAV3, CRYAB, CCDC78, POMGNT2, SGCG, CHKB, TNNT3, FHL1,
GATA4, POLG, COL6A2

Gene list: MUSCULAR DISEASE
